Beta oxidation of lauroyl-CoA to decanoyl-CoA-CoA
Rattus norvegicus, Reactome, Enrichment Map gene sets

Identifier: R-RNO-77310.1
Note: members projected from human orthologs

Genes (5):
- Hadh (hydroxyacyl-CoA dehydrogenase)
- Acadl (acyl-CoA dehydrogenase, long chain)
- Hadhb (hydroxyacyl-CoA dehydrogenase trifunctional multienzyme complex subunit beta)
- Echs1 (enoyl-CoA hydratase, short chain 1)
- Hadha (hydroxyacyl-CoA dehydrogenase trifunctional multienzyme complex subunit alpha)
